# MYELODYSPLASTIC SYNDROME

Organism: Homo sapiens
Source: Enrichr library DisGeNET
Set type: genes associated with a disease
Resource: https://www.disgenet.org

Genes (682):
MLLT11, HLA-E, PDLIM4, PDIA3, DDIT3, TRBV20OR9-2, GADD45A, EZH2, INTS2, TK1, YWHAE, TRAF2, FSD1, PGP, RPS14, GP9, CXXC4, NUP98, MAP1LC3A, PRKG1, G6PC3, CDKN2A, NME1, KLRK1, MIR671,
MAPK3, PAG1, TK2, HBFQTL4, CRBN, PROM1, TGFB1, HTC2, CEBPE, EP300, CD34, GH1, CD33, ZNF197, ACTB, PLA2R1, HDAC9, CSH1, MIR125B1, SLCO6A1, WAS, MDM2, EEF1E1, EGF, GSK3A,
GATA2, FUT1, NME4, CRTC1, IER3, FLT3LG, HAMP, IGFBP3, BCORL1, ALOX5, AKT1, MAGT1, CD40LG, FLI1, TLR1, SRP72, CDA, PSMA1, SH3GL1, MXD1, PLCB1, SAA@, AKAP13, PTPRC, FRYL,
FSD1L, CASP8, CDKN1A, VHL, PCNA, SLC7A5, JAG1, COMMD3-BMI1, CUX1, IAPP, ISG20, TNFSF10, CRAT, RAD52, MAD1L1, GPX3, MT-CO2, PURA, SEPTIN2, CDH1, PLK4, SPHK1, CD22, UCK1, MCM2,
ATRAID, CLEC12A, MXI1, DNMT1, MAD2L1, IL17A, SLC25A37, SFRP5, IL1B, DHDDS, CD36, FANCD2, ECI2, LTA, RASSF1, HPGDS, ATRX, CD68, ERCC4, ANGPT2, NUP214, FCGR3B, RELA, CDKN2D, BRCC3,
IL18, TSC1, IFNG, SETBP1, MECP2, GRAP2, CD177, TIMP2, RRM2, SGCZ, GNAS, ABO, UBASH3B, FBXW4, BLVRB, IGHG3, FANCB, ICAM1, PIK3CB, IGF1R, TRAF6, NR4A2, CHPT1, DCX, STMN1,
DICER1, ZFPM2, BMP1, RBM45, YBX3, IL10, MIR20A, PLCB4, CD40, BCHE, FOXM1, XRCC1, MMP9, CFL1, REG1A, S100A8, RRM2B, XRCC5, ENDOG, NQO1, CXCR4, MIR22, NT5E, INTS1, FCGR3A,
MSI2, HNRNPD, RAC1, F9, AURKB, ATM, CSF2, CD14, WDTC1, ITGB3, WT1, HOXD13, KIR3DL1, TP63, CDR3, ITIH4, FGF3, NR1H2, TLR2, PURB, COLEC10, PAFAH1B1, DAPK1, EGR1, USB1,
ERCC2, CD38, RARA, HMGA2, ALPI, KDM6B, SLU7, SBDS, MAML2, BCL2L10, MET, CD59, SGCE, PGK1, PRSS27, MIRLET7B, CYP2B6, OPRK1, MSH2, CDKN2C, SELE, CREBBP, ARSH, AXL, AKAP12,
NXT1, MIR17HG, IL1RAP, GFM1, LYL1, MIR150, ALL1, WIPI2, PIP4K2A, CASP3, TFR2, ALAS2, SPN, H2AX, SMPD3, THPO, RB1, HOXA13, HLA-DPB1, SMAD5, CDKN3, MBD2, TIE1, NRAS, MT-CO1,
AMACR, IL23A, PSIP1, SAMD9, RUNX1T1, EBP, U2AF1, AGFG2, CCND1, STAG2, ACHE, SALL4, MIR99B, TMED7, TSPAN33, TNF, PDGFRB, UBE2I, DCC, RN7SL263P, SDS, ZNRD2, GZMB, HRAS, TEC,
OGG1, PRDX2, IL32, PTPN6, TRIB2, BCL2, AIMP2, FTMT, DNMT3A, FLII, EPOR, DLL1, MDS2, TLR4, SOAT1, CPT1A, TGFBI, MYD88, CDKN1C, TERT, MECOM, CD53, CALR, TPO, RAP1GAP,
MTTP, RUNX2, ZRSR2, PSMG2, FLT1, MIR145, ANPEP, MIR155, HIC1, EIF4E, CEBPA, HAX1, SAA1, CXCL12, AADAC, AHSA1, SCT, SIN3A, POTEF, MCL1, CD274, CTBP1, KLF11, GSK3B, LOC102724594,
TNFRSF1A, MVP, TM9SF4, PPP3CA, MIR15A, MIR125A, ZNF140, RARS1, IGF1, HBG1, GPI, BBX, LINC01194, RUNX1, ORC5, CYP1B1, LSM2, PSS, MLF1, MIR143, IRF1, XRCC6, PIGA, DLK1, VPS51,
GLI1, APC, HSPA9, RAD51, ROBO2, COX8A, PIK3CG, SF3B1, ELANE, CBL, CSF1R, HFE, CYP2E1, GYPA, PLK2, CD48, CD69, CCL28, SCN4A, CD247, JAK2, GATA1, LIF, NOS1, DEK,
CD19, CCR7, ETV6, ROBO1, MIR221, MIR196B, RING1, MAPK1, FADD, CTLA4, E2F1, UROD, GAB2, MIR17, SFTPA1, PCBP4, GSTP1, BIRC3, CHEK1, UBE2N, TRIB1, IDH2, PLCE1, PSC, SOCS1,
KLRC4-KLRK1, TGFBR1, ABCB7, CSF1, DLX4, ENPEP, YY1, MAP3K12, CD52, S100A9, SLC22A5, IGHV1-12, MPO, PPM1D, ADA, RALGAPB, OPN1LW, SLC29A1, PRDM2, ARHGAP24, TIMP1, DAB2, RPL23, TRIB3, TNFRSF1B,
MSH3, IFI27, WNK1, DCK, TBC1D9, TLR6, FLT3, KMT2C, PRDM16, MIR146A, CD200, SPAG6, INPP5D, NFKB1, KITLG, CHEK2, HIPK2, GDE1, ITGB4, AP5M1, CSF3, TPPP2, ATN1, SRSF2, BAALC,
MEIS1, HLA-C, GNB1, FHIT, TLR9, GSTT1, HDAC8, SIPA1, WNT1, MME, MAPK14, ABCB1, CDC25C, MGMT, BAP1, LEF1, PRPF8, SRF, SYT1, FOS, CSH2, DERL1, CLEC5A, TINF2, MYC,
FECH, TICAM2, MIR222, DDX41, ARHGAP26, HPSE, PRAME, WRN, TET2, PTPN11, KIT, BCL2L1, IRS2, IDH1, ABL1, CYP3A4, HLA-DRB1, POLDIP2, SYK, MMP2, MLLT1, POMP, SEPTIN9, BIRC2, CFLAR,
IL3, MCM3AP, CRK, IKBKG, FHL2, BTK, APAF1, KRT20, TFRC, DOCK4, GOT1, XIST, TERC, DIAPH1, GEM, NUMB, NF1, P2RX7, CD6, CDKN1B, RAG1, FOXP3, POGLUT1, DAP, THY1,
SMAD7, TP73, MS4A1, TNFRSF10C, CDC20, DIDO1, RNF19A, HSPA4, CCND3, PSMB6, SPP1, NCAM1, RPS19, DKK3, FAS, MIR21, GFI1, CD99, NBEAL2, GSTK1, TP53, ASXL1, CRLF1, MIR134, MYBL2,
SH2B3, FZD9, PIAS4, ATF7IP, MIR320A, XIAP, LAMTOR1, TBCC, SF3B2, HBA2, STAT3, H3P12, LAMC2, STX11, IRAK1, CPT2, UBL7-DT, MAFK, CD55, PARK7, BIRC5, BCOR, ANG, PTEN, SUB1,
PIK3CA, CALCA, ZMYND10, L3MBTL1, BCR, HES1, MNDA, USF2, MYB, KRAS, NOS2, MPL, ILDR1, SAGE1, RPL22, KDM2B, EVPL, DROSHA, GNE, CTNNA1, TWIST1, VEGFA, ENG, SPARC, PDLIM5,
ANXA2, FUT4, PSMD9, GORASP1, KMT2A, IL2RA, DKC1, KDM6A, EPO, PIK3CD, SUZ12, IFIT1, PLCG1, ANGPT1, QRSL1, DCTN6, TLR7, GRB2, CIB1, GFI1B, UHMK1, CREB1, VEGFC, BMP2, MIR10B,
ERCC8, ESPL1, ERG, MIR10A, MIR210, PDCD1LG2, NSD1, MYH11, CD47, HBA1, TMED7-TICAM2, IL13, PDIK1L, MMP14, MRPL28, BMI1, TTR, TIA1, NR0B2, HOXA9, FANCG, SFRP4, PAK1, MVD, IL6,
CSF3R, TEK, FOXP1, CXCR2, ZMYND11, TGFBR2, CXCL8, DAPK3, MAPK8, CDKL3, RAP1B, G6PD, CXXC5, IL2, CIB2, SLC12A9, EIF2AK2, GPT, SHH, RAP1A, CASP5, RGPD2, CAMP, SFRP1, CNTNAP1,
IFNA2, CDKN2B, ERCC1, GSTM1, SRSF11, NPM1, MIR34B
